Organism: Homo sapiens
Source: Harmonizome
Statements describing functions of genes distilled from biomedical publications

mln8237: AURKA, RALA
cafe: MAP2K2, NF1, PTPN11, SPRED1
acinic: MMP7, TP63
sushi: CSMD3, F13B, IL15, IL15RA, SRPX2, SUSD4
coproporphyrin: ABCC2, CPOX
e6201: BRAF, PTEN
pik3: AKT2, EGFR, PIK3CA, PIK3CG
ph989q: KCNQ4, TECTA
keyhole: HLA-DQB1, HLA-DRB1
jervell: KCNE1, KCNQ1
t230: CDCA8, SLBP
hollow: APOA1, APP, RELA, SLC4A1, TRPM1
mors: OPRM1, RAB11A, RAB4A
s2448: HIF1A, MTOR, RICTOR, RPTOR
panax: CASP3, EGFR, TP53
urm1: MOCS3, URM1
  ubiquitin related modifier 1.  (NCBI Entrez Gene Database, 81605)
delphinidin: CNR1, CNR2, KDR
  An anthocyanidin cation consisting of benzopyrylium with hydroxy substituents at the 3-, 5- and 7-positions and a 3,4,5-trihydroxyphenyl group at the 2-position. It is a plant pigment resposible for the colours of the plants of the genera Viola and Delphinium. (Chemical Entities of Biological Interest Ontology, CHEBI_28436)
beat: ADCY10, ADM, AK7, AKAP14, HMMR, MST1R
gastropathy: BBC3, MUC1, MUC5AC, MUC6, SMAD4
cribriform: ANOS1, ERG, PRKD1, TMPRSS2
versicolor: CPA4, CXCL8, IL1B
mcn: KRT20, MME, WNT1
eia: AFP, CTBP1
pups: FOXP2, IGF1, IGF2, NPY, SPP1
t389: IRS1, RPS6KB1
acromesomelic: BMPR1B, NPR2
trabectedin: ERCC5, HMGA1, TP53
  A tetrahydroisoquinoline alkaloid obtained from a Caribbean tunicate Ecteinascidia turbinata. Used for the treatment of soft tissue sarcoma and relapsed ovarian cancer. (Chemical Entities of Biological Interest Ontology, CHEBI_84050)
umami: CALHM1, TAS1R2, TAS1R3
chlorogenic: JUN, NFE2L2, NFKB1
methacholine: GSDMB, IL5, RNASE3

Collection: GeneRIF Biological Term Annotations
